Organism: Homo sapiens
Source: Enrichr library Rare Diseases AutoRIF ARCHS4 Predictions
Set type: genes associated with a disease
Resource: https://amp.pharm.mssm.edu/geneshot/

Genes (200):
CH507-9B2.1 AP1B1 STAB1 IRAK2 TYMP SUPT6H RPTOR TFE3 TSPAN4 EMILIN2 ARHGAP31 INPPL1 TPCN1 PPIF LILRB2 RAB20 LHFPL2 PLAUR LILRB4 TAOK2 TCIRG1 CEBPB HELZ2 LASP1 CHMP4B
MOGS DNM2 B4GALT5 SLC43A3 INF2 LGALS9 PLXND1 CCR5 ENG NPL SRC SLC15A3 LAMP1 OSCAR C1QA BCL3 AMDHD2 SNX9 ATP13A3 GRN EHBP1L1 GNAI2 DOT1L ANXA11 SDF4
CD68 ICAM1 MAPKAPK2 NOP9 USF2 PHRF1 SMG5 TNS3 ATXN2L USP12 CYFIP1 SLC38A10 SEPTIN9 KHNYN ACIN1 MAN2B1 SLC4A2 IER3 PI4K2A SRXN1 CAPG CLASRP TRAF1 HEXB UNC93B1
REXO1 TRIM25 METRNL NFKB1 PPP1R12C PACSIN2 MINK1 TNFRSF1B RAB5C NFKBIE PLEKHO2 PILRA SZRD1 MYH9 CTSB EIF4G1 ELL AMPD3 VAC14 PTPN1 FLII HIRA KDM5C U2AF2 SCAF1
ELF4 SPHK1 TMEM63B PI4K2B SPSB1 XAB2 TBC1D2B PFKFB3 FCGRT NECTIN2 VASP CD163 GRINA TMBIM1 NAGLU ACP2 CYP27A1 CTSD CREG1 SOCS3 GAK PIM3 RAB35 FBRS ERF
FLVCR2 TMEM259 APH1A NINJ1 GPR84 TRIP10 ZNF710 TLN1 TMEM127 PSAP RNF19B IFI30 IFNGR2 CSF1R MGAT4B MMP19 AP5B1 SIGLEC1 OGFR ZC3H12A TRAPPC10 NCOR2 TNIP1 ABCD1 MGAT1
ARHGEF11 IGF2R ZNF865 ZDHHC5 NUCB1 ACP5 WDR1 KLF16 TNFAIP2 UPF1 CCRL2 SIRPA CHPF2 STK40 MMP9 C1QC PLEKHM2 TOM1 ISY1-RAB43 RIPK1 TICAM1 ARAP1 VSIG4 PPP6R1 WDR81
ARHGEF2 RELB TGOLN2 PNPLA6 SBNO2 GRAMD1A RAB7B CTSZ CMTR1 TJP2 FOSL2 GAA SQOR CLCN7 FURIN ABCC1 ANAPC2 NFKB2 RAPGEF1 MAFG MYO9B RXRA PIK3R5 EHD1 FTL

Gene list: N syndrome
